chromosome, telomeric repeat region
Xenopus tropicalis, Gene Ontology annotations

A complex of DNA and protein that seals the end of a chromosome. The telomeric repeat DNA consists of simple tandemly repeated sequences specific for each species. Typically one strand is G-rich and the other C-rich. The G-rich strand forms a 3'-terminal overhang, the length of which varies with species. The single strand overhang is bound by a variety of proteins, including telomere capping proteins that bind to the single-stranded DNA and seal the telomeric loop.

Identifier: GO:0140445
Parent terms: is a chromosome, telomeric region
Child terms with annotated genes: telomere cap complex (9)
Aspect: cellular component
Evidence codes: IBA biological aspect of ancestor

Genes annotated directly (2):
- rad17 (RAD17 checkpoint clamp loader component): is active in, IBA
- rif1 (replication timing regulatory factor 1): is active in, IBA

Further genes annotated to more specific terms (9):
acd pot1 terf1 stn1 tinf2 ctc1 ten1 terf2ip terf2
